# Removal of aminoterminal propeptides from gamma-carboxylated proteins

Organism: Homo sapiens
Source: Harmonizome dataset Reactome Pathways 2024
Set type: pathway
Association: protein-pathway associations from curated pathways
Measurement: association by literature curation

Genes (10):
- BGLAP (bone gamma-carboxyglutamate protein)
- F10 (coagulation factor X)
- F2 (coagulation factor II, thrombin)
- F7 (coagulation factor VII)
- F9 (coagulation factor IX)
- FURIN (furin, paired basic amino acid cleaving enzyme)
- GAS6 (growth arrest specific 6)
- PROC (protein C, inactivator of coagulation factors Va and VIIIa)
- PROS1 (protein S)
- PROZ (protein Z, vitamin K dependent plasma glycoprotein)

Link: https://reactome.org/PathwayBrowser/#/R-HSA-159782
